sterol transporter activity (GO:0015248)
Homo sapiens, miEAA, GO Annotations indirect mature

microRNAs (227):
hsa-miR-3934-5p, hsa-miR-6810-3p, hsa-miR-183-3p, hsa-miR-195-5p, hsa-miR-3163, hsa-miR-6501-5p, hsa-miR-6785-5p, hsa-miR-412-3p, hsa-miR-4692, hsa-miR-30a-5p, hsa-miR-181c-5p, hsa-miR-148b-3p, hsa-miR-27a-3p, hsa-miR-6770-5p, hsa-miR-4514, hsa-miR-567, hsa-miR-5698, hsa-miR-4662a-5p, hsa-miR-4728-5p, hsa-miR-3646, hsa-miR-3924, hsa-miR-744-3p, hsa-miR-3689c, hsa-miR-6769a-5p, hsa-miR-222-3p,
hsa-miR-24-3p, hsa-miR-181b-5p, hsa-miR-7844-5p, hsa-miR-6790-3p, hsa-miR-505-3p, hsa-miR-3667-3p, hsa-miR-5197-3p, hsa-miR-6513-5p, hsa-miR-3135b, hsa-miR-6836-3p, hsa-miR-6771-5p, hsa-miR-1273h-5p, hsa-miR-6736-5p, hsa-miR-6731-3p, hsa-miR-6779-5p, hsa-miR-512-3p, hsa-miR-4701-3p, hsa-miR-30c-2-3p, hsa-miR-1260b, hsa-miR-15b-5p, hsa-miR-6130, hsa-miR-6808-5p, hsa-miR-6845-5p, hsa-miR-2467-3p, hsa-miR-4473,
hsa-miR-6129, hsa-miR-301a-3p, hsa-miR-4517, hsa-miR-6127, hsa-miR-1910-3p, hsa-miR-764, hsa-miR-30b-3p, hsa-miR-143-5p, hsa-miR-1262, hsa-miR-6864-3p, hsa-miR-6838-5p, hsa-miR-383-3p, hsa-miR-223-5p, hsa-miR-4301, hsa-miR-3666, hsa-miR-340-5p, hsa-miR-497-5p, hsa-miR-149-5p, hsa-miR-1252-3p, hsa-miR-6765-5p, hsa-miR-33a-5p, hsa-miR-513a-5p, hsa-miR-3179, hsa-miR-16-5p, hsa-miR-4711-5p,
hsa-miR-6780a-5p, hsa-miR-1304-5p, hsa-miR-3122, hsa-miR-4781-3p, hsa-miR-4642, hsa-miR-98-5p, hsa-miR-296-3p, hsa-miR-6073, hsa-miR-6077, hsa-miR-6499-3p, hsa-miR-3121-5p, hsa-miR-6835-3p, hsa-miR-1252-5p, hsa-miR-4740-3p, hsa-miR-122-5p, hsa-miR-3152-5p, hsa-miR-130a-3p, hsa-miR-3689b-3p, hsa-miR-32-5p, hsa-miR-3938, hsa-miR-4757-3p, hsa-miR-301b-3p, hsa-miR-129-5p, hsa-miR-3713, hsa-miR-146a-5p,
hsa-miR-7856-5p, hsa-miR-6801-3p, hsa-miR-6086, hsa-miR-6807-3p, hsa-miR-574-5p, hsa-miR-1-3p, hsa-miR-6746-5p, hsa-miR-6511a-5p, hsa-miR-181d-5p, hsa-miR-4422, hsa-miR-4726-5p, hsa-miR-3156-3p, hsa-miR-6133, hsa-miR-6734-3p, hsa-miR-15a-5p, hsa-miR-188-3p, hsa-miR-548e-5p, hsa-miR-651-3p, hsa-miR-6762-5p, hsa-miR-6769b-5p, hsa-miR-6849-3p, hsa-miR-4786-5p, hsa-miR-940, hsa-miR-6883-5p, hsa-miR-27b-3p,
hsa-miR-6829-3p, hsa-miR-4671-3p, hsa-miR-615-3p, hsa-miR-217-5p, hsa-miR-335-5p, hsa-miR-520f-3p, hsa-let-7a-5p, hsa-miR-6890-3p, hsa-miR-4774-3p, hsa-miR-3154, hsa-miR-511-3p, hsa-miR-4423-3p, hsa-miR-1260a, hsa-miR-424-5p, hsa-miR-5011-5p, hsa-miR-5680, hsa-miR-744-5p, hsa-miR-3151-3p, hsa-miR-215-5p, hsa-miR-6878-5p, hsa-miR-149-3p, hsa-miR-483-3p, hsa-miR-6760-5p, hsa-miR-103b, hsa-miR-6791-3p,
hsa-miR-103a-3p, hsa-miR-4510, hsa-miR-6777-3p, hsa-miR-454-3p, hsa-miR-4452, hsa-miR-4536-5p, hsa-miR-4477b, hsa-miR-6873-5p, hsa-miR-203a-3p, hsa-miR-1539, hsa-miR-143-3p, hsa-miR-4712-3p, hsa-miR-6778-3p, hsa-miR-4284, hsa-miR-7977, hsa-miR-1285-5p, hsa-miR-125a-5p, hsa-miR-668-3p, hsa-miR-6821-3p, hsa-miR-130b-3p, hsa-miR-3192-3p, hsa-miR-539-5p, hsa-miR-5003-3p, hsa-miR-7-5p, hsa-miR-6748-5p,
hsa-miR-3157-5p, hsa-miR-365a-3p, hsa-miR-155-5p, hsa-miR-504-3p, hsa-miR-4640-5p, hsa-miR-377-5p, hsa-miR-302c-3p, hsa-miR-192-5p, hsa-miR-4519, hsa-miR-6788-5p, hsa-miR-4423-5p, hsa-miR-4293, hsa-miR-769-5p, hsa-miR-21-5p, hsa-miR-6507-5p, hsa-miR-125a-3p, hsa-miR-1827, hsa-miR-887-5p, hsa-miR-190a-3p, hsa-miR-3913-5p, hsa-miR-636, hsa-miR-375-3p, hsa-let-7b-5p, hsa-miR-449b-3p, hsa-miR-3689a-3p,
hsa-miR-3672, hsa-miR-3149, hsa-miR-3934-3p, hsa-miR-5693, hsa-miR-4691-3p, hsa-miR-3652, hsa-miR-4771, hsa-miR-142-3p, hsa-miR-6799-5p, hsa-miR-6893-5p, hsa-miR-92a-3p, hsa-miR-297, hsa-miR-30c-1-3p, hsa-miR-410-3p, hsa-miR-2467-5p, hsa-miR-4295, hsa-miR-4762-3p, hsa-miR-6083, hsa-miR-132-3p, hsa-miR-124-3p, hsa-miR-7106-5p, hsa-miR-4430, hsa-miR-181a-5p, hsa-miR-450a-1-3p, hsa-miR-7852-3p,
hsa-miR-1277-5p, hsa-miR-6867-5p
